Organism: Mus musculus
Source: miEAA, miRTarBase mature

microRNAs (3):
- mmu-miR-297a-5p
- mmu-miR-324-3p
- mmu-miR-7b-5p

microRNA set: Klhdc10
